Anhedonia MP:0009710
Mus musculus, Enrichr library MGI Mammalian Phenotype Level 4 2024

Set type: genes associated with a phenotype
Resource: http://www.informatics.jax.org/

Genes (9):
Ppargc1a, Crtc1, Iglon5, Atp1a2, Setd1a, Cmya5, Maged1, Cnr1, Hivep2
